GO term: melanin-concentrating hormone receptor activity
Species: Canis lupus familiaris
Database: Gene Ontology annotations
Description: Combining with the cyclic peptide hormone melanin-concentrating hormone to initiate a change in cell activity.
Identifier: GO:0030273
Synonyms: MCH receptor
Parent terms: is a G protein-coupled receptor activity; is a protein-hormone receptor activity
Aspect: molecular function
Evidence codes: IEA electronic annotation

Genes annotated directly (2):
- MCHR1 (melanin concentrating hormone receptor 1): enables, IEA
- MCHR2 (melanin concentrating hormone receptor 2): enables, IEA
